Organism: Homo sapiens
Source: Human Phenotype Ontology gene annotations

Genes with this phenotype in their diseases (4):
- HK1 (hexokinase 1): neurodevelopmental disorder with visual defects and brain anomalies (OMIM:618547, 1/7)
- ITPR3 (inositol 1,4,5-trisphosphate receptor type 3): immunodeficiency 133 (OMIM:621254, 1/1)
- SUPT16H (SPT16 homolog, facilitates chromatin remodeling subunit): neurodevelopmental disorder with dysmorphic facies and thin corpus callosum (OMIM:619480, 1/5)
- XRCC2 (X-ray repair cross complementing 2): Fanconi anemia complementation group U (OMIM:617247, 1/1)

Phenotype: Unilateral facial palsy
One-sided weakness of the muscles of facial expression and eye closure.
Identifier: HP:0012799
Synonyms: Facial droop; Paralysis of one side of the face; Unilateral facial muscle paralysis; Unilateral facial muscle weakness; Unilateral facial paralysis; Unilateral facial weakness
Parent terms: is a Facial palsy
